# absent ventral pancreas

Organism: Mus musculus
Source: Mouse Genome Informatics, Mammalian Phenotype annotations of single-gene genotypes

absence of the transient embryonic structure that fuses with the dorsal pancreas during development to form a single organ; the ventral pancreatic bud gives rise to the pancreatic head and uncinate process

Genes whose perturbation gives this phenotype (1):
- Morc2a (microrchidia 2A): Morc2a<em1(IMPC)Wtsi>/Morc2a<em1(IMPC)Wtsi>

Identifier: MP:0014110
Synonyms: absent ventral pancreatic anlagen; absent ventral pancreatic bud; ventral pancreatic bud agenesis
Parent terms: is a abnormal ventral pancreas morphology
